Organism: Homo sapiens
Source: Enrichr library Rare Diseases GeneRIF ARCHS4 Predictions
Set type: genes associated with a disease
Resource: https://www.ncbi.nlm.nih.gov/gene/about-generif

Genes (200):
PSD2, AP3B2, MAST1, NRXN3, CLASP2, DNM3, TTC7B, SLC4A8, ZNF536, MCF2L2, FZD3, CACNB4, B3GAT1, ZNF891, CAMTA1, BEX2, CSRNP3, ZBTB8B, GABRA1, FRRS1L, DNER, ARNT2, DLGAP1, DPF1, CADM1,
PRKCG, SEPTIN3, CREG2, MYEF2, KIF1B, XKR4, ABI2, ZFPM2, FAXC, LSAMP, CELF3, CDK5R1, SCD5, AKAP6, INPP5F, SLC1A6, SYT1, ANK2, GALNT17, DPYSL5, C12orf76, KSR2, CRMP1, PNMA8A, ADGRL3,
KALRN, SYT11, APLP1, NALF1, ASPA, ARL10, TBC1D8B, PDZD7, SBK1, KCNQ2, GPM6A, CA5A, PHACTR3, GABBR2, ELAVL2, RTN1, ZNF385D, SCN2A, SNAP91, ADAMTSL3, CTNND2, CDH7, PAK3, HCN1, KIF21A,
SRCIN1, NFASC, DRAXIN, AMER2, ANK3, NRXN1, SLITRK5, RILPL1, LINC02210, ZNF506, SRGAP3, AGO3, RBFOX3, PGM2L1, CDKL5, RAB3A, TAGLN3, ZNF423, STOX2, NUDT3, FSD1L, ZBTB8A, DIRAS2, SULT4A1, ATCAY,
RUFY3, GARNL3, DLG2, KPNA5, MAP1B, PPFIA2, KIF5C, GNG3, DISP2, RAB3C, ELMOD1, PTPRD, CELF5, ATP8A2, CTNNA2, NTRK3, PNMA2, CACNA2D1, SCN2B, KAT7, DCLK1, GRIK2, ZNF382, GPR137C, KIAA0408,
SRRM3, ATL1, NCAM1, TTLL7, TUBB2B, RUNX1T1, WDR17, ZBTB20, THSD7A, PCLO, RNFT2, SAG, OPRD1, RPS6KA5, GABRG2, SLC12A5, TUBA1A, MAPT, SRRM4, NDRG4, ELAVL4, TTC3, DPP6, NMNAT2, TMEM130,
SENP7, SCN3B, ACSL6, MAP2, KIF3C, WTIP, GNAO1, PPP2R2B, ST8SIA1, NSG1, STMN2, ZNF793, GRIA1, SLC9A4, RP3-403A15.5, PKIA, CELF4, NSG2, HECW1, KIF3A, CACNA1A, POU3F3, MGAT4C, MAPK10, TLCD3B,
CLIP3, NREP, BSN, KCNQ3, PAK5, MYT1L, SLC24A2, GRIN2A, CLCN4, NOVA1, MAGI2, GRIA2, ELAVL3, RBFOX2, PRRT2, ANKS1B, INA, DPYSL2, KCNC1, CAMK2B, RP11-382A20.3, SKIDA1, FEZ1, ARHGEF9, SV2A

Gene list: Restless legs syndrome susceptibility to 6
